negative regulation of intracellular transport
Sus scrofa, Gene Ontology annotations

Any process that stops, prevents, or reduces the frequency, rate or extent of the directed movement of substances within cells.

Identifier: GO:0032387
Synonyms: down regulation of intracellular transport; down-regulation of intracellular transport; downregulation of intracellular transport
Parent terms: is a regulation of intracellular transport; is a negative regulation of cellular process; is a negative regulation of transport
Regulates: negatively regulates intracellular transport
Child terms with annotated genes: negative regulation of intracellular lipid transport (1); negative regulation of nucleocytoplasmic transport (10); negative regulation of intracellular protein transport (8); negative regulation of cargo loading into COPII-coated vesicle (1); negative regulation of calcium ion import into sarcoplasmic reticulum (1); negative regulation of vacuolar transport (1); negative regulation of retrograde transport, endosome to Golgi (1); negative regulation of endocytic recycling (2)
Aspect: biological process
Evidence codes: IEA electronic annotation

Genes annotated directly (1):
- CRYAA (crystallin alpha A): involved in, IEA

Further genes annotated to more specific terms (17):
- VPS35 (VPS35 retromer complex component)
- NFKBIA (NFKB inhibitor alpha)
- APOD (apolipoprotein D)
- ARFIP1 (ADP ribosylation factor interacting protein 1)
- PLN (phospholamban)
- NUP153 (nucleoporin 153)
- INSIG1 (insulin induced gene 1)
- FAM76B (family with sequence similarity 76 member B)
- RANGAP1 (Ran GTPase activating protein 1)
- DDX39A (DExD-box helicase 39A)
- ARHGAP1 (Rho GTPase activating protein 1)
- MDFIC (MyoD family inhibitor domain containing)
- RAB23 (RAB23, member RAS oncogene family)
- ARHGAP8 (Rho GTPase activating protein 8)
- PCSK9 (proprotein convertase subtilisin/kexin type 9)
- FERMT1 (FERM domain containing kindlin 1)
- BARD1 (BRCA1 associated RING domain 1)
